Gene set: Cutaneous anthrax
Species: Homo sapiens
Database: Enrichr library Rare Diseases GeneRIF ARCHS4 Predictions
Set type: genes associated with a disease
Resource: https://www.ncbi.nlm.nih.gov/gene/about-generif

Genes (200):
PDIA3, HDLBP, TNFRSF12A, SERPINA4, MRC2, EHD2, CAVIN1, SERPINC1, PARVA, LRP1, C1QC, TSPAN4, NPC2, ANTXR2, TNS3, SNX9, NIBAN2, C1R, HSD17B6, CLIC4, NT5E, CTSL, SERPING1, C1S, IER3,
COL5A1, ACO1, FN1, DRAM1, ATRN, P4HB, PLOD2, PALM2AKAP2, OSMR, TGFBI, RRBP1, TIMP2, RAB11FIP5, ACTN4, COL6A1, FNDC3B, CAV1, NUCB1, EXT2, TNIP1, CRTAP, DAB2, SQOR, ATP13A3, SDC4,
ITGAV, ADAM9, TGFBR2, GNS, COL12A1, ANO6, CD68, CTSZ, SLC16A3, ACP2, CFH, NDST1, CYFIP1, CD151, ALCAM, LMNA, LRRC59, GRN, EHD1, GNG12, GALNT2, HEXB, ENG, TUBB6, RAI14,
CCND1, CALU, RHOC, NECTIN2, FKBP10, LAMP1, FLNB, COL6A2, MYOF, HEG1, RP4-608O15.3, FBN1, RRAS, FTL, SRXN1, LTBP2, CAPN2, VEGFC, FRMD6, SLC39A13, AC090094.1, CD109, PTPRK, SLC39A7, CALD1,
MICAL2, SNX33, CDC50A, PCDHGB5, LAMC1, MYO1B, CD81, CKAP4, ASPH, PLAUR, SEC61A1, ACTN1, CTSA, NID1, LASP1, LOX, IL13RA1, TRAM2, BMP1, SQSTM1, CD63, MYO1C, ICAM1, SDF4, ZDHHC5,
CHPF2, COL6A3, NRP1, ITGA3, TPM4, CD59, MXRA8, TRAM1, ABCC1, CRIM1, CD44, EFEMP2, LGALS1, FKBP9, CTSD, SURF4, CTNNA1, PXDC1, PLAU, PVR, PXDN, FCGRT, LAMB1, RNASE1, STAB1,
TMBIM1, MMP14, MYH9, PDCD1LG2, FSTL1, HTRA1, SPHK1, TRIP10, IGFBP4, EVC, PLOD1, SPSB1, SH3PXD2A, THBS1, RAB7B, METRNL, FOLR2, VIM, MGAT1, ITGB5, WDR1, LOXL2, KIRREL1, DDR2, CTHRC1,
LGMN, FLNA, MYO1E, STEAP3, FAM20C, RCN3, LAMB2, TMEM51, CHMP4B, TBC1D2, ECM1, KDELR2, GAS6, OSGIN1, MMP19, CALR, SHC1, EXT1, ANXA5, CTSB, NAGLU, KNG1, MMP2, PLXND1, CLMP
